# rRNA primary transcript binding (GO:0042134)

Organism: Mus musculus
Source: miEAA, GO Annotations indirect mature

microRNAs (35):
- mmu-miR-1195
- mmu-miR-129-1-3p
- mmu-miR-129-2-3p
- mmu-miR-129-5p
- mmu-miR-15a-5p
- mmu-miR-15b-5p
- mmu-miR-16-5p
- mmu-miR-1907
- mmu-miR-195a-5p
- mmu-miR-24-3p
- mmu-miR-291a-3p
- mmu-miR-294-3p
- mmu-miR-295-3p
- mmu-miR-302a-3p
- mmu-miR-302b-3p
- mmu-miR-302d-3p
- mmu-miR-3058-5p
- mmu-miR-3060-3p
- mmu-miR-3073a-5p
- mmu-miR-3082-5p
- mmu-miR-3087-3p
- mmu-miR-3089-5p
- mmu-miR-3102-3p
- mmu-miR-322-5p
- mmu-miR-343
- mmu-miR-3470b
- mmu-miR-497a-5p
- mmu-miR-503-5p
- mmu-miR-5120
- mmu-miR-665-3p
- mmu-miR-668-3p
- mmu-miR-706
- mmu-miR-709
- mmu-miR-759
- mmu-miR-804
